Organism: Homo sapiens
Source: Harmonizome dataset Pathway Commons Protein-Protein Interactions
Set type: interacting protein
Association: protein-protein associations from low-throughput or high-throughput protein-protein interaction data
Measurement: association by data aggregation

Genes (355):
ZMYM2, ABI2, DHX8, CDK11A, CSRP1, CD86, SORBS1, HDAC2, WIPF2, SOCS1, PTPN6, PPM1B, WASF1, LAT2, SLC25A12, FGFR3, FGF19, GIT1, MAPK3, FGF23, WDR6, MLST8, IL1A, HACD3, AP3S1,
FCGR1A, GAREM2, ABI1, ARAP1, YWHAH, SACK1G, YTHDF2, NGF, MYCBP, IL10, LRCH1, LEMD3, IL10RB, PIK3R1, JAK2, CXCR1, FGD6, IL10RA, IGHG3, PIK3CA, RAB11FIP5, PHIP, INPPL1, FN1, PIK3C2B,
LAT, FGF9, IL12RB2, RPL4, SQOR, PTK2, CEP43, BCAR1, NRAS, DOCK9, RPTOR, AKT1, IL4, ATP2A2, IL5RA, GRB2, U2AF2, IGKV4-1, HUNK, PLK1, AKT2, SH3PXD2B, DCAF7, PPP5C, ITK,
PIK3AP1, MYO18A, IL17A, PSTPIP2, PIK3CB, PXN, ASAP1, SOS1, LRRK2, CYTH2, IL13RA1, CD28, FBXO25, IGHG4, FGFR2, IGF2, KHDRBS1, AKT3, BCL2L1, PTPRJ, INSR, ITGAV, NRF1, PABPC1, IL2RA,
PPP1CA, SFN, NCK2, MAPK1, KLB, SMURF2, FGFR1OP2, JAK1, DNAJA2, VAV3, SPINDOC, CDH1, IL20RA, ESR1, PTPN11, CD3G, PTPN1, SIRPA, C1orf116, FGF20, NEDD4, NCKAP1, SH2B2, IGHG2, FAU,
IKBKB, TYK2, WDR44, STAMBP, SH2B1, CHUK, ERBIN, SMAD4, RADIL, PTPRF, FGF16, CBL, CXCR2, FGF22, MAPK9, ATP2A1, RPS6KB1, INSRR, IGF2R, GAB1, RHOA, DDR1, APP, IGLC1, VAV1,
PTPN12, ASAP2, IL13RA2, BUB3, IL2, PPP1CC, IL15, FGF2, PTPN18, FCGR3A, ITGB3, PDPK1, IL11, IL18, WDR77, IGKV1-5, ODR4, YWHAZ, RPL3, IL12RB1, IGLC6, PRKCD, TTYH2, MAPK8, FGF8,
IRS2, NTRK1, WIPF1, INS, GAREM1, IGF1R, CBLB, ARF6, FGF7, CRK, SH3PXD2A, PIK3R3, SIK2, TRIM24, ALK, USP7, IGHG1, YWHAB, CHD8, YWHAQ, IL4R, TAB1, PRKCG, DIAPH1, DNM1,
KRAS, YY1, PLCG1, LCP2, FGFR1, SNX18, CRKL, CD247, FGF3, ARHGAP12, RAC1, RAD51, DNM2, SLC25A6, GRB14, WASF3, IL11RA, BAIAP2, GH1, IL6R, CSNK2B, RBBP6, FCGR2A, PRKCB, FES,
SOS2, IGF1, HRAS, TCP1, CD2AP, BTK, IGLC3, SHC1, FGF6, TEC, HSPA1B, FGF18, WASF2, IL6ST, GRAP2, SYK, GAB2, IRS4, SH2D5, AGER, FGF1, GH2, ITGB4, FBXW8, GRB10,
UBC, WWP2, GHR, CSK, SMAD3, ATXN2L, SIK3, FGF4, YWHAE, ERBB2, IKBKG, MAP4K3, PRKD1, IGLC2, OPA1, PRKCQ, NHERF2, ERRFI1, DOCK5, CTTN, IL13, IL15RA, IL5, BRK1, BCL2,
CYTH3, EIF4E, IL17F, DOCK4, CYFIP2, KIRREL1, BCR, YWHAG, PJA1, FRS2, ATR, PRKCZ, PTK6, SOCS3, VAV2, PIK3R2, JAK3, EPB41L5, EPS15L1, ELMO2, DNM3, ROCK1, FYN, IGKC, PTPRC,
IL2RB, PTPRU, WIPF3, SYNJ1, SMAD2, UBTF, MTOR, IL9, SLAIN2, NPM1, SUMO1, NISCH, FER, ZFYVE9, TUB, SNW1, CPSF6, IL21, SIRT1, ARHGEF7, SLC25A5, IL23A, MAP4K5, ARHGAP20, CAV1,
DYRK1A, KL, FGFR4, CUX1, FGF5, FGF17, EGFR, LCK, IL3RA, IL6, CD80, TSG101, CNTRL, INPP5D, FGF10, IGF2BP1, TXK, IL7, SLA2, CSNK2A1, DVL2, SLC25A13, PSPC1, HGS, CUL7,
CSNK1D, PLCG2, LRRFIP1, WASL, ATP2A3

Gene list: IRS1
insulin receptor substrate 1. This gene encodes a protein which is phosphorylated by insulin receptor tyrosine kinase. Mutations in this gene are associated with type II diabetes and susceptibility to insulin resistance. [provided by RefSeq, Nov 2009] (NCBI Entrez Gene Database, 3667)
Link: http://www.ncbi.nlm.nih.gov/gene/3667
